Organism: Homo sapiens
Source: CellMarker 2.0
Tissue: Lung
Condition: Lung Adenocarcinoma

Marker genes (8):
- KRT8 (keratin 8): experiment (PMID 33377642)
- CDH1 (cadherin 1): experiment (PMID 33377642, 34663877)
- E-cadherin: experiment (PMID 35211356)
- MUC1 (mucin 1, cell surface associated): experiment (PMID 33377642)
- KRT19 (keratin 19): experiment (PMID 34663877)
- KRT18 (keratin 18): experiment (PMID 33377642)
- EPCAM (epithelial cell adhesion molecule): experiment (PMID 35211356)
- KRT7 (keratin 7): experiment (PMID 33377642, 34663877)

Cell type: Epithelial cell, Lung, Lung Adenocarcinoma
Cell Ontology: CL:0000066
Papers: Circulating tumor cell characterization of lung cancer brain metastases in the cerebrospinal fluid through single-cell transcriptome analysis. Clinical and translational medicine 2020 (PMID 33377642) | Resolving the Spatial and Cellular Architecture of Lung Adenocarcinoma by Multiregion Single-Cell Sequencing. Cancer discovery 2021 (PMID 33972311) | Single-cell RNA sequencing reveals distinct tumor microenvironmental patterns in lung adenocarcinoma. Oncogene 2021 (PMID 34663877) | A novel DNA aptamer targeting lung cancer stem cells exerts a therapeutic effect by binding and neutralizing Annexin A2. Molecular therapy. Nucleic acids 2022 (PMID 35211356)
